Organism: Homo sapiens
Source: NetPath, ConsensusPathDB

Genes (69):
TPTEP2-CSNK1E CDK6 CSNK1E PRKCG PRKCA BCL9 RHOA MESD PRKCD AXIN1 CDH1 MAPK8 DVL1 MAP3K7 JUP PIN1 DVL3 WNT5A YWHAB CSNK1A1 ILK SMAD1 WNT1 TCF7L2 PRKCB
APC WNT4 YES1 GSK3A CTBP1 FZD3 ARHGEF4 WNT3A SOX1 JUN NFATC2 ROR1 CTNNB1 SFRP1 FZD7 GSK3B FZD1 ARRB2 WNT2 CCND1 DVL2 RSPO1 TCF4 FZD4 WNT3
LRP5 PAX2 ROR2 PPP2CA FZD6 NLK FZD5 FZD9 AKT1 KREMEN1 WNT7A LRP6 GCKR LEF1 DAAM1 FZD8 RAC1 DKK1 LRP1

Pathway: Wnt
